AXITINIB
Homo sapiens, Harmonizome dataset DGIdb Drug Targets 2026

Link: https://dgidb.org/results?searchType=drug&searchTerms=AXITINIB
Set type: drug
Association: protein-drug associations by data aggregation and curation
Measurement: association by data aggregation

Genes (20):
OR2B11, PDGFB, VHL, UGT1A8, UGT1A7, UGT1A10, UGT1A9, FLT1, FLT4, KDR, KIT, ABL1, PLK4, ABCG2, PDGFRB, HIF1A, PDGFRA, BRAF, YES1, TP53
